# osteogenesis imperfecta type 6

Organism: Caenorhabditis elegans
Source: Alliance of Genome Resources disease annotations
Evidence codes: IEA electronic annotation

An osteogenesis imperfecta that has material basis in mutation in the SERPINF1 gene on chromosome 17p13.3.

Associated genes (4):
- srp-2 (Serpin domain-containing protein): implicated via orthology, IEA based on Serpinf1 (Mmu)
- srp-6 (Serpin domain-containing protein): implicated via orthology, IEA based on Serpinf1 (Mmu)
- srp-7 (Serpin domain-containing protein): implicated via orthology, IEA based on Serpinf1 (Mmu)
- srp-8 (Serpin domain-containing protein): implicated via orthology, IEA based on Serpinf1 (Mmu)

Identifier: DOID:0110350
Synonyms: OI6; OI, type VI; osteogenesis imperfecta, type VI; SERPINF1-RELATED CONDITION
Parent terms: is a monogenic disease; is a osteogenesis imperfecta
